Gene set: PMC2883790__F2
Species: Homo sapiens
Database: Harmonizome dataset PFOCR Pathway Figure Associations 2023
Description: IGF-I activation of a signaling pathway to mTOR (Pathway Figure Optical Character Recognition, )
Study: PMC2883790
Link: https://pfocr.wikipathways.org/figures/PMC2883790__F2.html
Set type: pathway

Genes (11):
RAC1 RICTOR MTOR MLST8 PTEN RHEB PI3 TSC1 EIF4E PDK1 TSC2
